# Hsf5 (heat shock transcription factor family member 5)

Organism: Mus musculus
Source: DoRothEA, low-confidence levels D and E
Confidence scale: A (highest, curated) to E (lowest, predicted from motifs or co-expression)

Confidence E, positive mode of regulation (51):
- Brdt (bromodomain, testis-specific)
- Hdgfl1 (HDGF like 1)
- Tex44 (testis expressed 44)
- Gtsf1l (gametocyte specific factor 1-like)
- C9 (complement component 9)
- Spag6l (sperm associated antigen 6-like)
- Bpifa3 (BPI fold containing family A, member 3)
- Akap4 (A kinase anchor protein 4)
- Spaca7 (sperm acrosome associated 7)
- Zpbp2 (zona pellucida binding protein 2)
- Armc3 (armadillo repeat containing 3)
- Adad1 (adenosine deaminase domain containing 1)
- Kif2b (kinesin family member 2B)
- Tuba3a (tubulin, alpha 3A)
- Cimip4 (ciliary microtubule inner protein 4)
- Fscb (fibrous sheath CABYR binding protein)
- Pax5 (paired box 5)
- Cetn1 (centrin 1)
- Bod1 (biorientation of chromosomes in cell division 1)
- Adam2 (a disintegrin and metallopeptidase domain 2)
- Fcrl1 (Fc receptor-like 1)
- Pdha2 (pyruvate dehydrogenase E1 alpha 2)
- Niban3 (niban apoptosis regulator 3)
- Ccdc70 (coiled-coil domain containing 70)
- Trpd52l3 (tumor protein D52-like 3)
- Kash5 (KASH domain containing 5)
- Spaca3 (sperm acrosome associated 3)
- Dmrtb1 (DMRT-like family B with proline-rich C-terminal, 1)
- Shcbp1l (Shc SH2-domain binding protein 1-like)
- Gk2 (glycerol kinase 2)
- Cd22 (CD22 antigen)
- Dnah8 (dynein, axonemal, heavy chain 8)
- 1700113H08Rik (RIKEN cDNA 1700113H08 gene)
- Dnai2 (dynein axonemal intermediate chain 2)
- Zpbp (zona pellucida binding protein)
- Ddx4 (DEAD box helicase 4)
- Cfap65 (cilia and flagella associated protein 65)
- Cfap276 (cilia and flagella associated protein 276)
- Skap1 (src family associated phosphoprotein 1)
- Syngr4 (synaptogyrin 4)
- Spaca1 (sperm acrosome associated 1)
- Adam30 (a disintegrin and metallopeptidase domain 30)
- Fcrla (Fc receptor-like A)
- Cylc1 (cylicin, basic protein of sperm head cytoskeleton 1)
- Fcrl2 (Fc receptor like 2)
- Defb36 (defensin beta 36)
- Erich6 (glutamate rich 6)
- Il36a (interleukin 36A)
- Sppl2c (signal peptide peptidase 2C)
- P2ry10 (purinergic receptor P2Y, G-protein coupled 10)
- Ccdc42 (coiled-coil domain containing 42)
